Gene set: inner ear morphogenesis
Species: Homo sapiens
Database: Harmonizome dataset GO Biological Process Annotations 2015
Description: The process in which the anatomical structures of the inner ear are generated and organized. The inner ear is the structure in vertebrates that contains the organs of balance and hearing. It consists of soft hollow sensory structures (the membranous labyrinth) containing fluid (endolymph) surrounded by fluid (perilymph) and encased in a bony cavity (the bony labyrinth). It consists of two chambers, the sacculus and utriculus, from which arise the cochlea and semicircular canals respectively. (Gene Ontology, GO_0042472)
Link: http://amigo.geneontology.org/amigo/term/GO:0042472
Set type: biological process

Genes (59):
- ABR (ABR activator of RhoGEF and GTPase)
- ALDH1A3 (aldehyde dehydrogenase 1 family member A3)
- ATOH1 (atonal bHLH transcription factor 1)
- ATP6V1B1 (ATPase H+ transporting V1 subunit B1)
- ATP8A2 (ATPase phospholipid transporting 8A2)
- BCR (BCR activator of RhoGEF and GTPase)
- CELSR1 (cadherin EGF LAG seven-pass G-type receptor 1)
- CHD7 (chromodomain helicase DNA binding protein 7)
- CHRNA10 (cholinergic receptor nicotinic alpha 10 subunit)
- CHRNA9 (cholinergic receptor nicotinic alpha 9 subunit)
- COL11A1 (collagen type XI alpha 1 chain)
- COL2A1 (collagen type II alpha 1 chain)
- DLX5 (distal-less homeobox 5)
- DLX6 (distal-less homeobox 6)
- EPHB2 (EPH receptor B2)
- EYA1 (EYA transcriptional coactivator and phosphatase 1)
- FGF9 (fibroblast growth factor 9)
- FGFR1 (fibroblast growth factor receptor 1)
- FGFR2 (fibroblast growth factor receptor 2)
- FOXI1 (forkhead box I1)
- FZD3 (frizzled class receptor 3)
- FZD6 (frizzled class receptor 6)
- GATA2 (GATA binding protein 2)
- GATA3 (GATA binding protein 3)
- GBX2 (gastrulation brain homeobox 2)
- GFI1 (growth factor independent 1 transcriptional repressor)
- HMX2 (H6 family homeobox 2)
- HMX3 (H6 family homeobox 3)
- INSIG1 (insulin induced gene 1)
- INSIG2 (insulin induced gene 2)
- ITGA8 (integrin subunit alpha 8)
- KCNQ4 (potassium voltage-gated channel subfamily Q member 4)
- MAFB (MAF bZIP transcription factor B)
- MYO15A (myosin XVA)
- MYO6 (myosin VI)
- NEUROG1 (neurogenin 1)
- NTN1 (netrin 1)
- OTOP1 (otopetrin 1)
- OTX1 (orthodenticle homeobox 1)
- OTX2 (orthodenticle homeobox 2)
- PAX2 (paired box 2)
- PAX8 (paired box 8)
- POU4F3 (POU class 4 homeobox 3)
- PRRX1 (paired related homeobox 1)
- PRRX2 (paired related homeobox 2)
- ROR2 (ROR family WNT receptor 2)
- SIX1 (SIX homeobox 1)
- SIX4 (SIX homeobox 4)
- SOBP (sine oculis binding protein homolog)
- SOX2 (SRY-box transcription factor 2)
- SPRY2 (sprouty RTK signaling antagonist 2)
- TBX1 (T-box transcription factor 1)
- TFAP2A (transcription factor AP-2 alpha)
- TMIE (transmembrane inner ear)
- USH1C (USH1 protein network component harmonin)
- USH1G (USH1 protein network component sans)
- WNT1 (Wnt family member 1)
- WNT3A (Wnt family member 3A)
- ZIC1 (Zic family zinc finger 1)
